NFIA (nuclear factor I A) (part 2 of 3)
Homo sapiens, GTRD 20.06

Method: at least one ChIP-seq meta-cluster of the factor in the promoter, -1000 to +100 bp from the transcription start site

Bound genes, continued:
ENSG00000253669, ENSG00000253702, ENSG00000253819, ENSG00000253852, ENSG00000254131, ENSG00000254233, ENSG00000254363, ENSG00000254367, ENSG00000254427, ENSG00000254453, ENSG00000254854, ENSG00000254879, ENSG00000255054, ENSG00000255159, ENSG00000255182, ENSG00000255254, ENSG00000255422, ENSG00000255471, ENSG00000255508, ENSG00000255517, ENSG00000255672, ENSG00000255679, ENSG00000255835, ENSG00000256100, ENSG00000256159,
ENSG00000256164, ENSG00000256407, ENSG00000256448, ENSG00000256627, ENSG00000256632, ENSG00000256861, ENSG00000256966, ENSG00000256982, ENSG00000257065, ENSG00000257129, ENSG00000257135, ENSG00000257155, ENSG00000257252, ENSG00000257303, ENSG00000257379, ENSG00000257489, ENSG00000257512, ENSG00000257767, ENSG00000257808, ENSG00000257818, ENSG00000257839, ENSG00000257878, ENSG00000257953, ENSG00000258011, ENSG00000258051,
ENSG00000258072, ENSG00000258186, ENSG00000258256, ENSG00000258325, ENSG00000258384, ENSG00000258446, ENSG00000258469, ENSG00000258527, ENSG00000258539, ENSG00000258595, ENSG00000258665, ENSG00000258711, ENSG00000258728, ENSG00000258887, ENSG00000258924, ENSG00000258957, ENSG00000259060, ENSG00000259164, ENSG00000259215, ENSG00000259235, ENSG00000259251, ENSG00000259265, ENSG00000259319, ENSG00000259342, ENSG00000259347,
ENSG00000259349, ENSG00000259354, ENSG00000259380, ENSG00000259424, ENSG00000259441, ENSG00000259459, ENSG00000259474, ENSG00000259522, ENSG00000259577, ENSG00000259579, ENSG00000259641, ENSG00000259687, ENSG00000259699, ENSG00000259709, ENSG00000259712, ENSG00000259738, ENSG00000259848, ENSG00000259900, ENSG00000259943, ENSG00000260101, ENSG00000260123, ENSG00000260170, ENSG00000260173, ENSG00000260213, ENSG00000260233,
ENSG00000260340, ENSG00000260375, ENSG00000260420, ENSG00000260430, ENSG00000260475, ENSG00000260498, ENSG00000260664, ENSG00000260678, ENSG00000260735, ENSG00000260742, ENSG00000260887, ENSG00000260923, ENSG00000260927, ENSG00000261054, ENSG00000261147, ENSG00000261220, ENSG00000261227, ENSG00000261395, ENSG00000261416, ENSG00000261420, ENSG00000261471, ENSG00000261595, ENSG00000261717, ENSG00000261884, ENSG00000262304,
ENSG00000262651, ENSG00000262660, ENSG00000262691, ENSG00000262772, ENSG00000262879, ENSG00000263020, ENSG00000263212, ENSG00000263293, ENSG00000263934, ENSG00000264443, ENSG00000264538, ENSG00000264589, ENSG00000264630, ENSG00000264772, ENSG00000264845, ENSG00000265179, ENSG00000265257, ENSG00000265698, ENSG00000265758, ENSG00000265798, ENSG00000266003, ENSG00000266013, ENSG00000266575, ENSG00000266929, ENSG00000266997,
ENSG00000267001, ENSG00000267036, ENSG00000267047, ENSG00000267110, ENSG00000267174, ENSG00000267185, ENSG00000267278, ENSG00000267322, ENSG00000267340, ENSG00000267385, ENSG00000267426, ENSG00000267530, ENSG00000267532, ENSG00000267737, ENSG00000267750, ENSG00000267751, ENSG00000267778, ENSG00000268061, ENSG00000268107, ENSG00000268173, ENSG00000268186, ENSG00000268364, ENSG00000268870, ENSG00000269139, ENSG00000269145,
ENSG00000269516, ENSG00000270177, ENSG00000270299, ENSG00000270419, ENSG00000270578, ENSG00000270604, ENSG00000270699, ENSG00000270761, ENSG00000270775, ENSG00000270866, ENSG00000271040, ENSG00000271099, ENSG00000271100, ENSG00000271101, ENSG00000271284, ENSG00000271443, ENSG00000271538, ENSG00000271600, ENSG00000271888, ENSG00000272162, ENSG00000272172, ENSG00000272192, ENSG00000272195, ENSG00000272259, ENSG00000272273,
ENSG00000272438, ENSG00000272502, ENSG00000272562, ENSG00000272645, ENSG00000272679, ENSG00000272721, ENSG00000272772, ENSG00000272888, ENSG00000272894, ENSG00000272933, ENSG00000273047, ENSG00000273066, ENSG00000273137, ENSG00000273154, ENSG00000273171, ENSG00000273179, ENSG00000273217, ENSG00000273270, ENSG00000273654, ENSG00000273674, ENSG00000273701, ENSG00000273712, ENSG00000273720, ENSG00000273734, ENSG00000274760,
ENSG00000274874, ENSG00000274922, ENSG00000275201, ENSG00000275294, ENSG00000275386, ENSG00000275395, ENSG00000275437, ENSG00000275613, ENSG00000275634, ENSG00000275688, ENSG00000275942, ENSG00000276386, ENSG00000276470, ENSG00000276490, ENSG00000276718, ENSG00000277496, ENSG00000277527, ENSG00000277611, ENSG00000277755, ENSG00000277830, ENSG00000277831, ENSG00000277859, ENSG00000277941, ENSG00000278013, ENSG00000278050,
ENSG00000278144, ENSG00000278324, ENSG00000278400, ENSG00000278404, ENSG00000278451, ENSG00000278860, ENSG00000278893, ENSG00000278922, ENSG00000278952, ENSG00000279035, ENSG00000279040, ENSG00000279126, ENSG00000279140, ENSG00000279166, ENSG00000279259, ENSG00000279286, ENSG00000279306, ENSG00000279320, ENSG00000279322, ENSG00000279368, ENSG00000279422, ENSG00000279522, ENSG00000279584, ENSG00000279609, ENSG00000279613,
ENSG00000279641, ENSG00000279650, ENSG00000279660, ENSG00000279663, ENSG00000279692, ENSG00000279744, ENSG00000279799, ENSG00000279827, ENSG00000279840, ENSG00000279886, ENSG00000279901, ENSG00000279939, ENSG00000280028, ENSG00000280040, ENSG00000280057, ENSG00000280113, ENSG00000280117, ENSG00000280151, ENSG00000280178, ENSG00000280217, ENSG00000280232, ENSG00000280233, ENSG00000280311, ENSG00000280351, ENSG00000280362,
ENSG00000280406, ENSG00000280429, ENSG00000280571, ENSG00000280959, ENSG00000281039, ENSG00000281126, ENSG00000281162, ENSG00000281938, ENSG00000282804, ENSG00000282827, ENSG00000282836, ENSG00000283023, ENSG00000283064, ENSG00000283143, ENSG00000283196, ENSG00000283234, ENSG00000283299, ENSG00000283321, ENSG00000283352, ENSG00000283422, ENSG00000283549, ENSG00000283563, ENSG00000283602, ENSG00000283619, ENSG00000283620,
ENSG00000283623, ENTPD8, ENTREP3, EOLA1, EOLA1-DT, EOLA2, EOLA2-DT, EPAS1, EPB41L4B, EPB41L5, EPC1, EPG5, EPHA1, EPHA2, EPHB3, EPHB4, EPHB6, EPHX1, EPM2A, EPN1, EPN3, EPO, EPRS1, EPS15, EPS15-AS1,
EPS8, EPS8L1, EPS8L2, EPS8L3, EPX, ERBB2, ERCC1, ERF, ERGIC2, ERICH4, ERICH6, ERICH6-AS1, ERLIN1, ERLIN2, ERMAP, ERMP1, ERRFI1, ERV3-1, ESPN, ESPNL, ESR2, ESRP2, ESRRA, ESYT1, ETDC,
ETFA, ETNK2, ETS2, ETV2, ETV3, ETV4, EVA1A, EVA1A-AS, EVA1C, EVI5L, EVL, EXD2, EXD3, EXO1, EXOC2, EXOC3L1, EXOC3L4, EXOC7, EXOSC3, EXOSC5, EXOSC6, EXTL2, EXTL3, EZH2, F10,
F11, F12, F2, F2RL1, F2RL3, F7, FA2H, FAAH, FAAP100, FAAP20, FABP1, FABP5P3, FADS1, FADS2, FAF1, FAH, FAM107B, FAM111A-DT, FAM117A, FAM117B, FAM120AOS, FAM133B, FAM13A, FAM162A, FAM168A,
FAM168B, FAM169A, FAM178B, FAM181A, FAM181A-AS1, FAM184A, FAM186A, FAM21EP, FAM220A, FAM221A, FAM225A, FAM225B, FAM228B, FAM237A, FAM247B, FAM3C, FAM47E, FAM47E-STBD1, FAM53B, FAM76B, FAM78B, FAM86B1, FAM86FP, FAM86KP, FAM9C,
FAN1, FANCA, FANCB, FANCD2, FANCE, FANCI, FANCL, FANK1, FARP1, FASN, FASTK, FASTKD1, FAT1, FAXDC2, FBF1, FBLL1, FBRS, FBXL5, FBXO10, FBXO15, FBXO2, FBXO25, FBXO27, FBXO28, FBXO31,
FBXO38, FBXO4, FBXO44, FBXO45, FBXO6, FBXO7, FBXW8, FCHSD2, FCRLB, FDFT1, FDX2, FDXACB1, FEN1, FER, FER1L4, FER1L6-AS1, FERMT2, FERMT3, FES, FGA, FGD5-AS1, FGD6, FGF1, FGF11, FGF21,
FGFR2, FGFR4, FGFRL1, FGG, FGGY, FGL1, FHIP1A, FHIP1A-DT, FHIT, FHL2, FIBP, FIGN, FIGNL1, FILIP1L, FITM1, FIZ1, FKBP14, FKBP1B, FKBP2, FKBP9, FKTN, FKTN-AS1, FLJ46284, FLNA, FLNB,
FLOT1, FLT3LG, FLVCR2, FLYWCH2, FMN2, FMNL2, FMNL3, FMO1, FMO4, FNBP1, FNBP1L, FNBP4, FNIP1, FNIP2, FNTA, FOSL2, FOXA2, FOXH1, FOXJ3, FOXN2, FOXN3, FOXO3, FOXP1, FOXRED2, FPGT,
FPGT-TNNI3K, FPR1, FRA10AC1, FRAS1, FRG1, FRG1-DT, FRG1BP, FRG1CP, FRG1HP, FRK, FRMD4B, FRMD5, FRMD8, FRRS1, FRS2, FRS3, FRY, FRYL, FSAF1, FSCN3, FST, FSTL3, FTL, FTX, FUBP1,
FUCA2, FUT1, FUT3, FUT5, FUT8, FUZ, FXN, FXYD2, FXYD6-AS1, FYN, FYRD1, FZD2, FZD5, FZD9, FZR1, G0S2, G2E3, G6PC1, G6PC3, G6PD, GAB1, GABARAP, GABARAPL2, GABRE, GABRG3,
GABRQ, GAD1, GADD45A, GADD45B, GADD45G, GAL3ST4, GALNS, GALNT12, GALNT7-DT, GALNT9, GALNTL5, GALT, GAMT, GANAB, GARIN1B, GARIN5A, GARS1, GAS5, GASK1B, GAST, GATA1, GATAD2A, GATAD2B, GATC, GATD1-DT,
GBA1, GBA1LP, GBE1, GCAT, GCFC2, GCH1, GCHFR, GCK, GCM1, GCN1, GDAP2, GDE1, GDF15, GDF3, GDF5, GDI2, GDPD3, GDPGP1, GET1, GET4, GFER, GFI1B, GFM1, GFM2, GFOD3P,
GFRA3, GFUS, GGA2, GGACT, GGT1, GGT5, GGTA1, GHET1, GHRHR, GHRL, GID8, GIGYF2, GIHCG, GINM1, GINS4, GIPC2, GIT1, GJB1, GLDC, GLI4, GLIS2-AS1, GLIS3, GLMN, GLMP, GLOD5,
GLRA1, GLS2, GLT8D1, GLT8D2, GLTPD2, GLUD1, GLUD1P2, GLUD1P3, GLUD2, GLYATL1, GMDS, GMEB2, GNA12, GNAI2, GNAO1, GNAS, GNAT2, GNB1L, GNB2, GNB5, GNE, GNG2, GNG4, GNPAT, GNPTAB,
GNPTG, GOLGA2, GOLGA3, GOLGA4-AS1, GOLGA7B, GOLGA7B-DT, GOLIM4, GORASP1, GOSR1, GOT1, GOT1-DT, GOT2, GP2, GPANK1, GPAT3, GPAT4, GPD1, GPD1L, GPLD1, GPN2, GPR108, GPR158, GPR176, GPR176-DT, GPR35,
GPR37L1, GPR6, GPR61, GPRC5C, GPRC5D-AS1, GPS2, GPT, GPX4, GRAMD1A, GRAMD4, GRB7, GREB1, GRIA2, GRIA3, GRIN1, GRK6, GRM1, GRM2, GS1-24F4.2, GSAP, GSDMC, GSDMD, GSE1, GSK3B, GSK3B-DT,
GSKIP, GSN, GSPT1, GSTA4, GSTO1, GSX1, GTF2A1, GTF2A1-AS1, GTF2B, GTF2F2P2, GTF3C3, GTF3C5, GTF3C6, GTPBP2, GTPBP3, GTPBP4, GUCA2B, GUCD1, GUCY1B2, GUK1, GULP1, GUSB, GUSBP1, GUSBP2, GUSBP5,
GYG2, H1-0, H1-10, H1-9P, H2AC11, H2AC8, H2BC8, H3-3A, H3C9P, H3P20, H3P41, H3P9, H4C12, H4C16, H4C3, H4C4, H4C8, HAAO, HACE1, HADHA, HADHB, HAGH, HAL, HAMP, HAO1,
HBAP1, HBEGF, HBG1, HBP1, HCFC2, HCG15, HCG18, HCG20, HCG27, HCN3, HDAC2, HDAC5, HDGFL2, HECTD3, HELB, HELQ, HEMK1, HERC5, HES1, HES5, HEXD, HEXIM1, HEXIM2, HEXIM2-AS2, HEY1,
HGD, HHATL, HHEX, HIBCH, HID1, HIF3A, HIGD1A, HIKESHI, HINT3, HIP1, HIP1R, HIRA, HISLA, HIVEP2, HLA-A, HLA-DMA, HLTF-AS1, HM13-AS1, HMCN2, HMGA1, HMGA2, HMGB1, HMGCS1, HMGN5, HMGXB3,
HMOX2, HMX3, HNF1A, HNF1A-AS1, HNF4A-AS1, HNRNPA1, HNRNPA2B1, HNRNPDL, HNRNPH1, HNRNPH3, HNRNPLL, HNRNPU, HNRNPUL1, HOMER1, HOMER2, HOOK2, HOOK3, HOXA-AS3, HOXB-AS1, HOXB13, HOXB2, HOXB3, HOXB6, HOXC6, HOXC9,
HP, HPCAL1, HPD, HPDL, HPF1, HPGD, HPN, HPS3, HPS4, HPSE, HPX, HRAS, HRC, HRCT1, HRH3, HROB, HS3ST2, hsa-mir-423, HSBP1L1, HSD11B1-AS1, HSD17B1-AS1, HSD17B11, HSD17B2, HSD17B4, HSD17B7P2,
HSD3B7, HSDL2, HSF2BP, HSF4, HSP90AA1, HSP90B1, HSPA1B, HSPA2, HSPA2-AS1, HSPA5, HSPA5-DT, HSPA8, HSPB1, HSPB9, HSPBP1, HSPG2, HTR1A, HTR3A, HTR5A, HTT, HUS1, HVCN1, HYAL2, HYAL3, HYCC2,
IBTK, ICAM1, ICAM4, ICMT, ICMT-DT, ID1, ID2, ID2-AS1, ID3, IDH1, IDH1-AS1, IDH3A, IER2, IER3, IER5L, IFI30, IFI35, IFI44L, IFI6, IFITM3, IFRD2, IFT122, IFT140, IFT20, IFT38,
IFT43, IFT52, IFT56, IFT74, IFT88, IGBP1, IGDCC3, IGF1, IGF1R, IGF2, IGFBP1, IGFBP5, IGFL4, IGHMBP2, IGKC, IGLC5, IGLV3-15, IGSF10, IGSF11-AS1, IGSF23, IGSF9, IKBKB, IKBKG, IKZF1, IKZF3,
IL10, IL10RB, IL11RA, IL13RA1, IL17RB, IL18R1, IL18RAP, IL1B, IL1R1, IL1RAP, IL1RN, IL34, IL4I1, IL5, IL6R, IL6ST, IL6ST-DT, ILK, ILKAP, ILRUN-AS1, IMPA1, IMPA2, INAVA, INCENP, INF2,
ING2, ING2-DT, INGX, INHBE, INKA1, INPP1, INPP4A, INPP5A, INPP5D, INPP5J, INSIG1, INSR, INTS1, INTS10, INTS11, INTS14, INTS4, INTS5, INTS7, INTS8, IP6K2, IPO13, IPO4, IQCN, IQGAP2,
IQSEC2, IREB2, IRF1, IRF2, IRF2-DT, IRF2BP2, IRF2BPL, IRF5P1, IRF9, IRGQ, IRS1, IRS4, IRX4, ISCU, ISG15, ISL2, ISLR, ISLR2, ISOC2, ISYNA1, ITFG2, ITFG2-AS1, ITGA2B, ITGA3, ITGA5,
ITGA7, ITGAX, ITGB1, ITGB1-DT, ITGB1BP1, ITGB2, ITGB5, ITGB7, ITIH1, ITIH2, ITIH4, ITIH5, ITLN1, ITM2C, ITPA, ITPKC, ITPR1, ITPR1-DT, ITPR2, ITPR3, ITPRID2, ITSN1, IVD, JADE1, JAGN1,
JAML, JARID2, JCAD, JDP2, JKAMP, JMJD1C, JMJD4, JMJD6, JPH4, JPT2, JRK, JSRP1, JUNB, KANK2, KANK4, KANSL1, KANSL1L, KANSL2, KANSL3, KAT2A, KAT5, KAT6A, KAT6B, KAT8, KATNA1,
KAZALD1, KBTBD2, KBTBD4, KBTBD6, KBTBD6-DT, KBTBD7, KCNAB1, KCNAB2, KCNH1, KCNH2, KCNH6, KCNH8, KCNIP3, KCNJ10, KCNK1, KCNK12, KCNN4, KCTD1, KCTD11, KCTD14, KCTD18, KCTD5, KCTD6, KCTD9, KDELR2,
KDM1A, KDM2B, KDM3B, KDM4A, KDM4B, KDM4C, KDM5D, KDM8, KDSR, KEAP1, KHDC1, KHK, KHNYN, KIAA0319L, KIAA0825, KIAA1217, KIAA2013P1, KIF11, KIF13A, KIF16B, KIF18A, KIF21B, KIF2A, KIF3B, KIFAP3,
KIFC3, KLB, KLF1, KLF10, KLF11, KLF13, KLF14, KLF2-DT, KLF6, KLHDC8B, KLHL2, KLHL20, KLHL22, KLHL27, KLHL28, KLHL32, KLHL42, KLHL7, KLK8, KLKB1, KLLN, KLRK1, KMT2C, KMT5A, KMT5B,
KMT5C, KPNB1, KPTN, KRT14, KRT15, KRT17, KRT18, KRT18P13, KRT36, KRT40, KRT72, KRT8, KRT80, KRT89P, KRT8P43, KRTAP3-1, KRTAP5-AS1, KRTCAP2, KSR1, KYAT1, L2HGDH, L3HYPDH, L3MBTL1, LACTB2-AS1, LACTBL1,
LAIR1, LALBA, LAMA5, LAMB3, LAMC1, LAMC3, LAMP1, LAMTOR5, LAMTOR5-AS1, LAP3, LARGE2, LARP1, LASP1, LATS1, LATS2, LCAT, LCE1F, LCK, LCN15, LCN8, LCOR, LDAH, LDHA, LDLR, LDLRAD4,
LDLRAP1, LEF1-AS1, LEMD2, LEMD3, LEPR, LEPROT, LEPROTL1, LETM2, LETMD1, LFNG, LGALS1, LGALS12, LGALS13, LGALS14, LGALS2, LGALS3BP, LGALS9, LGMN, LGR4, LGR5, LGR6, LHFPL4, LHFPL5, LHX9, LIG1,
LIG4, LIMCH1, LIMD1, LIME1, LIMK2, LIMK2P1, LIMS2, LIN28B-AS1, LIN54, LINC00216, LINC00240, LINC00242, LINC00316, LINC00330, LINC00466, LINC00467, LINC00479, LINC00485, LINC00486, LINC00620, LINC00656, LINC00664, LINC00667, LINC00680, LINC00862,
LINC00933, LINC00957, LINC01101, LINC01109, LINC01124, LINC01126, LINC01128, LINC01132, LINC01140, LINC01162, LINC01255, LINC01266, LINC01267, LINC01270, LINC01273, LINC01275, LINC01276, LINC01293, LINC01322, LINC01350, LINC01366, LINC01431, LINC01446, LINC01484, LINC01511,
LINC01547, LINC01549, LINC01562, LINC01569, LINC01600, LINC01606, LINC01607, LINC01623, LINC01671, LINC01692, LINC01762, LINC01767, LINC01775, LINC01778, LINC01820, LINC01829, LINC01843, LINC01852, LINC01909, LINC01929, LINC01960, LINC01989, LINC02008, LINC02015, LINC02022,
LINC02028, LINC02068, LINC02139, LINC02159, LINC02166, LINC02218, LINC02243, LINC02259, LINC02288, LINC02331, LINC02349, LINC02363, LINC02366, LINC02410, LINC02420, LINC02453, LINC02454, LINC02458, LINC02506, LINC02525, LINC02583, LINC02593, LINC02614, LINC02652, LINC02691,
LINC02747, LINC02754, LINC02777, LINC02843, LINC02846, LINC02889, LINC02897, LINC02901, LINC02908, LINC02965, LINC02980, LINC03002, LINC03023, LINC03040, LINC03064, LINC03133, LINC03143, LINC03146, LINC03235, LINGO1-AS1, LINS1, LITAFD, LITATS1, LLGL2, LMAN2L,
LMBR1, LMBRD1, LMF2, LMLN, LMNA, LMNTD1, LMNTD2, LMO7, LMTK2, LNC-LBCS, LNCATV, LNCMB1, LNCTAM34A, LNPEP, LNPK, LOC100128362, LOC100129215, LOC100130612, LOC100131496, LOC100132524, LOC100289091, LOC100421116, LOC100422399, LOC100507250, LOC100533653,
LOC100652967, LOC101927344, LOC101927608, LOC101927609, LOC101927702, LOC101927914, LOC101927993, LOC101928450, LOC101928565, LOC101929609, LOC102467226, LOC102723305, LOC102723544, LOC102723834, LOC102724135, LOC105369167, LOC105370047, LOC105370103, LOC105370532, LOC105370670, LOC105370777, LOC105370969, LOC105371734, LOC105371762, LOC105372705,
LOC105372738, LOC105373418, LOC105373496, LOC105373888, LOC105377329, LOC107984851, LOC107984948, LOC107986208, LOC107986837, LOC112267992, LOC124900217, LOC124900275, LOC124900322, LOC124900380, LOC124900399, LOC124900402, LOC124901635, LOC124902081, LOC124902108, LOC124903037, LOC124903567, LOC124903629, LOC124903931, LOC124904072, LOC124904151,
LOC124904863, LOC124904890, LOC124904917, LOC124905068, LOC124905119, LOC124905134, LOC124906194, LOC124906712, LOC124909425, LOC158434, LOC283683, LOC340512, LOC400622, LOC642474, LONP2, LONRF1, LONRF3, LOX, LPAR6, LPCAT1, LPGAT1, LPGAT1-AS1, LPIN1, LPIN2, LPP,
LPP-AS2, LRATD2, LRBA, LRCH1, LRG1, LRIG1, LRIG3, LRIG3-DT, LRMDA, LRP1, LRP10, LRP12, LRRC27, LRRC28, LRRC37A11P, LRRC37A5P, LRRC46, LRRC47, LRRC52, LRRC59, LRRC61, LRRC71, LRRC75B, LRRC8A, LRRC9,
LRRD1, LRRIQ3, LRRK1, LRRN4, LSM14A, LSM8, LSP1, LSP1P4, LTBP1, LTBP3, LTBP4, LTO1, LY6S-AS1, LYN, LYPLA2, LYRM2, LYRM9, LYZ, LZIC, LZTS2, MAB21L3, MAB21L4, MACF1, MACIR, MAD1L1,
MAD2L1, MADCAM1, MADD, MAEA, MAF, MAF1, MAFB, MAFF, MAFG, MAFK, MAG, MAGED2, MAGOH, MAGOH-DT, MAHAC, MAJIN, MALAT1, MALSU1, MAMDC2, MAML3, MAN1A1, MAN1C1, MAN2A2, MAOA, MAP1A,
MAP1B, MAP1LC3B, MAP2K2, MAP2K3, MAP3K13, MAP3K3, MAP3K5, MAP3K8, MAP4, MAP4K1, MAP4K2, MAP4K4, MAP4K5, MAPDA, MAPK11, MAPK13, MAPK14, MAPK3, MAPK6, MAPK6-DT, MAPK8IP2, MAPK8IP3, MAPKAP1, MAPKAPK3, MAPKAPK5,
MAPKAPK5-AS1, MAPKBP1, MARCHF2, MARCHF4, MARCHF5, MARCHF8, MARF1, MARK4, MARS1, MARS2, MARVELD3, MAT2A, MATCAP1, MATN1, MAZ, MBD3, MBD5, MBL2, MBLAC1, MBNL1, MBNL3, MBP, MBTPS1, MBTPS2, MC1R,
MC3R, MC5R, MCAM, MCAT, MCC, MCCC1, MCF2L, MCF2L2, MCFD2, MCIDAS, MCM10, MCM4, MCM8, MCM8-AS1, MCRIP2, MCRS1, MCU, MDC1, MDH1, MDM2, MDN1, MEAF6, MED12L, MED13L, MED15,
MED15P9, MED18, MED19, MED20, MED21, MED23, MED24, MED25, MED28-DT, MED4, MEF2A, MEF2C, MEF2C-AS1, MEF2D, MEIS1, MEIS2, MEMO1, MEP1A, MERTK, MESD, MESP1, MET, METAP1, METAP1D, METAP2,
Metazoa_SRP, METRN, METTL14, METTL14-DT, METTL15, METTL25, METTL26, METTL2B, METTL6, METTL8, MFAP4, MFF, MFF-DT, MFSD1, MFSD11, MFSD2B, MFSD6, MGAT5, MGLL, MGRN1, MHENCR, MIA2, MIAT, MIB1, MIB2,
MICA, MICAL1, MICU2, MID1IP1, MIDEAS, MIDN, MIEF1, MIEN1, MIF4GD, MIF4GD-DT, MILIP, MILR1, MINCR, MINDY2, MINDY2-DT, MIOX, MIPEP, MIR100HG, MIR1224, MIR1231, MIR1302-3, MIR141, MIR153-1, MIR1538, MIR184,
MIR190B, MIR1915, MIR1915HG, MIR193BHG, MIR194-2HG, MIR2113HG, MIR22HG, MIR300, MIR302D, MIR3131, MIR3142HG, MIR3158-2, MIR3163, MIR3178, MIR3180-4, MIR3180-5, MIR3189, MIR3190, MIR320A, MIR325HG, MIR3617, MIR3622B, MIR367, MIR3681HG, MIR375,
MIR378D1, MIR3912, MIR3928, MIR4276, MIR429, MIR4317, MIR4422HG, MIR4434, MIR4435-2HG, MIR4437, MIR4492, MIR4505, MIR4519, MIR4522, MIR4531, MIR4533, MIR4646, MIR4672, MIR4690, MIR4715, MIR4736, MIR4790, MIR505, MIR5093, MIR5188,
MIR5197, MIR548AP, MIR548AU, MIR548H2, MIR549A, MIR5585, MIR5589, MIR5696, MIR584, MIR6077, MIR629, MIR6775, MIR6782, MIR6797, MIR6821, MIR6892, MIR7-3, MIR7-3HG, MIR7111, MIR759, MIR762HG, MIR7843, MIR7973-1, MIR9-3HG, MIR99AHG,
MISP3, MIX23, MKKS, MKRN1, MLC1, MLF2, MLLT1, MLLT10, MLPH, MLX, MLYCD, MMEL1, MMP11, MMP15, MMP17, MMP19, MMP2, MMRN1, MMRN2, MMS19, MMS22L, MNT, MOB4, MOCOS, MOGAT1,
MOGAT3, MOK, MON2, MORF4L1, MORF4L2, MORN1, MOSMO, MOSPD2, MOV10, MOV10L1, MPC1, MPC2, MPDZ, MPIG6B, MPP1, MPP2, MPP3, MPPED2, MPZL3, MRAP, MRAS, MRO, MROH1, MRPL1, MRPL10,
MRPL12, MRPL20, MRPL20-AS1, MRPL21, MRPL24, MRPL33, MRPL34, MRPL37, MRPL38, MRPL39, MRPL40, MRPL44, MRPL45, MRPL46, MRPL50, MRPL55, MRPL58, MRPL9, MRPS10, MRPS10P1, MRPS11, MRPS15P1, MRPS17, MRPS18A, MRPS18B,
MRPS18C, MRPS2, MRPS23, MRPS31, MRPS31P5, MRPS33, MRPS6, MRRF, MSI2, MSL1, MSL2, MSLNL, MSN, MST1, MTA1, MTA2, MTARC1, MTCP1, MTCYBP42, MTERF4, MTF2, MTFP1, MTHFD1L, MTHFD2, MTHFD2L,
MTHFR, MTIF2, MTMR12, MTMR2, MTTP, MTURN, MTUS1, MUC12, MUC12-AS1, MUC5B, MUS81, MVB12A, MVB12B, MXRA7, MYB, MYBPC2, MYC, MYCBP2, MYCL, MYG1, MYH10, MYH16, MYH7B, MYL12A, MYL6,
MYL6B, MYLIP, MYLK3, MYNN, MYO10, MYO15A, MYO1A, MYO1D, MYO3B-AS1, MYO5C, MYO7A, MYO7B, MYOM1, MYRFL, MZF1, N4BP1, N4BP2L2, NAA50, NAA60, NAA80, NAAA, NAB2, NABP2, NADK, NADK2,
NADSYN1, NAE1, NAGK, NAGLU, NAGS, NANS, NAPA, NAPEPLD, NAPRT, NARF, NAT1, NAT2, NBPF1, NBR1, NCAPH2, NCBP1, NCBP2, NCBP2AS2, NCBP3, NCDN, NCKAP1, NCMAP, NCOA4, NCOA6, NCOR1,
NCOR2, NCR3LG1, NDE1, NDEL1, NDRG2, NDUFA10, NDUFA12, NDUFA6, NDUFA6-DT, NDUFA7, NDUFA9, NDUFAB1, NDUFAF5, NDUFAF6, NDUFB3, NDUFC2, NDUFC2-KCTD14, NDUFS2, NDUFS3, NDUFS7, NDUFV1, NDUFV1-DT, NDUFV2, NDUFV3, NEAT1,
NECAB2, NECAB3, NECTIN1, NECTIN2, NEDD4L, NEDD9, NEIL1, NEK4, NEK6, NEK7, NELFA, NELFB, NEMF, NEMP1, NEMP2, NEMP2-DT, NEPRO-AS1, NET1, NEURL2, NEUROD2, NF1, NFAT5, NFATC3, NFATC4, NFE2,
NFE2L1, NFE2L2, NFIA, NFIA-AS1, NFIB, NFIC, NFIL3, NFIX, NFKBIA, NFKBIL1, NFXL1, NFYC, NGEF, NHEJ1, NHERF2, NHLRC1, NHP2, NIPA1, NIPA2, NIPAL1, NIPAL3, NIPSNAP2, NIT2, NKAIN1, NKAPD1,
NKAPP1, NKD1, NKIRAS1, NKIRAS2, NKTR, NKX6-3, NLRC5, NLRP6, NMB, NME1, NME1-NME2, NME6, NMNAT1, NMRAL1, NMU, NOC3L, NOC4L, NOD2, NODAL, NOL10, NOL11, NOL3, NOL4, NOL4L, NOL8
